Organism: Saccharomyces cerevisiae S288C
Source: Gene Ontology annotations
Aspect: biological process
Evidence codes: IMP mutant phenotype

Genes annotated directly (1):
- AIM21 (Aim21p): involved in, IMP PMID:19300474

GO term: mitochondrion migration along actin filament
The directed movement of a mitochondrion along a microfilament, mediated by motor proteins.
Identifier: GO:0034642
Synonyms: mitochondrial migration along actin filament; mitochondrial migration along microfilament; mitochondrial migration, actin-mediated; mitochondrion migration along microfilament; mitochondrion transport along actin filament
Parent terms: is a actin filament-based movement; is a establishment of mitochondrion localization; is a actin filament-based transport
